# PMC4580625-pone.0138726.s006.xlsx-Immune Molecular modules-FOXO3 Mod FOXO3

Organism: Homo sapiens
Source: Enrichr library Rummagene transcription factors
Set type: gene sets mined from supplementary tables of open-access papers
Resource: https://rummagene.com/

Genes (102):
- ABHD5 (abhydrolase domain containing 5, lysophosphatidic acid acyltransferase)
- AGO4 (argonaute RISC component 4)
- AKIRIN1 (akirin 1)
- AKT1 (AKT serine/threonine kinase 1)
- AMPD2 (adenosine monophosphate deaminase 2)
- ARHGAP26 (Rho GTPase activating protein 26)
- BLTP3B (bridge-like lipid transfer protein family member 3B)
- C5AR1 (complement C5a receptor 1)
- CACUL1 (CDK2 associated cullin domain 1)
- CD46 (CD46 molecule)
- CDK19 (cyclin dependent kinase 19)
- CHMP3 (charged multivesicular body protein 3)
- CHST11 (carbohydrate sulfotransferase 11)
- CHST15 (carbohydrate sulfotransferase 15)
- CPD (carboxypeptidase D)
- CPPED1 (calcineurin like phosphoesterase domain containing 1)
- CPQ (carboxypeptidase Q)
- CTBS (chitobiase)
- CYB5R4 (cytochrome b5 reductase 4)
- CYRIB (CYFIP related Rac1 interactor B)
- DAZAP2 (DAZ associated protein 2)
- DENND3 (DENN domain containing 3)
- DENND5A (DENN domain containing 5A)
- DOCK5 (dedicator of cytokinesis 5)
- ELL (elongation factor for RNA polymerase II)
- FBRS (fibrosin)
- FMNL1 (formin like 1)
- FNIP1 (folliculin interacting protein 1)
- FOXO3 (forkhead box O3)
- FRY (FRY microtubule binding protein)
- GAB2 (GRB2 associated binding protein 2)
- GAB4 (GRB2 associated binding protein family member 4)
- GMIP (GEM interacting protein)
- GOLGA2 (golgin A2)
- IFNAR2 (interferon alpha and beta receptor subunit 2)
- KATNIP (katanin interacting protein)
- KDM6B (lysine demethylase 6B)
- KIAA0232 (KIAA0232)
- KIF13A (kinesin family member 13A)
- LAMP2 (lysosome associated membrane protein 2)
- LASP1 (LIM and SH3 protein 1)
- LCP1 (lymphocyte cytosolic protein 1)
- LPGAT1 (lysophosphatidylglycerol acyltransferase 1)
- LRRFIP1 (LRR binding FLII interacting protein 1)
- LYN (LYN proto-oncogene, Src family tyrosine kinase)
- MAP3K2 (mitogen-activated protein kinase kinase kinase 2)
- MEGF9 (multiple EGF like domains 9)
- MYO1F (myosin IF)
- MYO9B (myosin IXB)
- NCOA1 (nuclear receptor coactivator 1)
- NDE1 (nudE neurodevelopment protein 1)
- NEDD9 (neural precursor cell expressed, developmentally down-regulated 9)
- NOTCH1 (notch receptor 1)
- NR6A1 (nuclear receptor subfamily 6 group A member 1)
- NUMB (NUMB endocytic adaptor protein)
- PAK2 (p21 (RAC1) activated kinase 2)
- PELI2 (pellino E3 ubiquitin protein ligase family member 2)
- PHF20L1 (PHD finger protein 20 like 1)
- PICALM (phosphatidylinositol binding clathrin assembly protein)
- PLEKHM1 (pleckstrin homology and RUN domain containing M1)
- PREX1 (phosphatidylinositol-3,4,5-trisphosphate dependent Rac exchange factor 1)
- RAB11FIP1 (RAB11 family interacting protein 1)
- RAB35 (RAB35, member RAS oncogene family)
- RAB5C (RAB5C, member RAS oncogene family)
- RAB7A (RAB7A, member RAS oncogene family)
- RAF1 (Raf-1 proto-oncogene, serine/threonine kinase)
- RAPGEF2 (Rap guanine nucleotide exchange factor 2)
- RASSF5 (Ras association domain family member 5)
- RBM47 (RNA binding motif protein 47)
- RCOR1 (REST corepressor 1)
- REPS2 (RALBP1 associated Eps domain containing 2)
- RIT1 (Ras like without CAAX 1)
- RNF103-CHMP3 (RNF103-CHMP3 readthrough)
- RNF19B (ring finger protein 19B)
- SCLT1 (sodium channel and clathrin linker 1)
- SEC14L1 (SEC14 like lipid binding 1)
- SH3KBP1 (SH3 domain containing kinase binding protein 1)
- SLC6A6 (solute carrier family 6 member 6)
- SP3 (Sp3 transcription factor)
- SPAG9 (sperm associated antigen 9)
- SPOPL (speckle type BTB/POZ protein like)
- SSH2 (slingshot protein phosphatase 2)
- SUSD6 (sushi domain containing 6)
- TAX1BP1 (Tax1 binding protein 1)
- TET2 (tet methylcytosine dioxygenase 2)
- TFE3 (transcription factor binding to IGHM enhancer 3)
- TLE3 (TLE family member 3, transcriptional corepressor)
- TMEM127 (transmembrane protein 127)
- TMEM167B (transmembrane protein 167B)
- TOX4 (TOX high mobility group box family member 4)
- TREM1 (triggering receptor expressed on myeloid cells 1)
- UBR2 (ubiquitin protein ligase E3 component n-recognin 2)
- USP32 (ubiquitin specific peptidase 32)
- USP4 (ubiquitin specific peptidase 4)
- USP6 (ubiquitin specific peptidase 6)
- WDR26 (WD repeat domain 26)
- WIPF2 (WAS/WASL interacting protein family member 2)
- WWP2 (WW domain containing E3 ubiquitin protein ligase 2)
- ZDHHC5 (zDHHC palmitoyltransferase 5)
- ZFAND3 (zinc finger AN1-type containing 3)
- ZNF267 (zinc finger protein 267)
- ZNF516 (zinc finger protein 516)

Study: PMC4580625
